Organism: Xenopus laevis
Source: Alliance of Genome Resources disease annotations
Evidence codes: IEA electronic annotation

Associated genes (115):
- mgmt.L (O-6-methylguanine-DNA methyltransferase L homeolog): implicated via orthology, IEA based on MGMT (Hsa)
- alb.L (albumin L homeolog): marker via orthology, IEA based on ALB (Hsa)
- tgfb1.S (transforming growth factor beta 1 S homeolog): marker via orthology, IEA based on TGFB1 (Hsa)
- hgf.L (hepatocyte growth factor L homeolog): marker via orthology, IEA based on HGF (Hsa)
- faslg.L (Fas ligand L homeolog): implicated via orthology, IEA based on FASLG (Hsa)
- sox2.S (SRY-box 2 S homeolog): marker via orthology, IEA based on SOX2 (Hsa)
- socs3.S (suppressor of cytokine signaling 3 S homeolog): marker via orthology, IEA based on SOCS3 (Hsa)
- apoa1.S (apolipoprotein A-I S homeolog): marker via orthology, IEA based on APOA1 (Hsa)
- gnas.S (GNAS complex locus S homeolog): implicated via orthology, IEA based on GNAS (Hsa)
- prss56.L (serine protease 56 L homeolog): marker via orthology, IEA based on PRSS56 (Hsa)
- muc5ac.S (mucin 5AC, oligomeric mucus/gel-forming S homeolog): marker via orthology, IEA based on MUC5AC (Hsa)
- rnf43.L (ring finger protein 43 L homeolog): implicated via orthology, IEA based on RNF43 (Hsa)
- met.S (MET proto-oncogene, receptor tyrosine kinase S homeolog): marker via orthology, IEA based on MET (Hsa)
- mthfr.S (methylenetetrahydrofolate reductase (NAD(P)H) S homeolog): implicated via orthology, IEA based on MTHFR (Hsa)
- cycs.S (cytochrome c, somatic S homeolog): implicated via orthology, IEA based on CYCS (Hsa)
- kit.L (KIT proto-oncogene receptor tyrosine kinase L homeolog): marker via orthology, IEA based on KIT (Hsa)
- il4r.S (interleukin 4 receptor S homeolog): marker via orthology, IEA based on IL4R (Hsa)
- ppp3ca.S (protein phosphatase 3, catalytic subunit, alpha isozyme S homeolog): marker via orthology, IEA based on PPP3CA (Hsa)
- ogg1.L (8-oxoguanine DNA glycosylase L homeolog): implicated via orthology, IEA based on OGG1 (Hsa)
- osbp2.L (oxysterol binding protein 2 L homeolog): marker via orthology, IEA based on OSBP2 (Hsa)
- muc2.L (mucin 2, oligomeric mucus/gel-forming L homeolog): marker via orthology, IEA based on MUC2 (Hsa)
- anxa2.S (annexin A2 S homeolog): marker via orthology, IEA based on ANXA2 (Hsa)
- wnt9a.L (wingless-type MMTV integration site family member 9A L homeolog): marker via orthology, IEA based on WNT9A (Hsa)
- muc6.L (mucin 6, oligomeric mucus/gel-forming L homeolog): marker via orthology, IEA based on MUC6 (Hsa)
- prss2.L (serine protease 2 L homeolog): marker via orthology, IEA based on PRSS2 (Hsa)
- il6.S (interleukin 6 S homeolog): marker via orthology, IEA based on IL6 (Hsa)
- nos2.L (nitric oxide synthase 2 L homeolog): marker via orthology, IEA based on NOS2 (Hsa)
- mki67.S (marker of proliferation Ki-67 S homeolog): marker via orthology, IEA based on MKI67 (Hsa)
- ezh2.S (enhancer of zeste 2 polycomb repressive complex 2 subunit S homeolog): implicated via orthology, IEA based on EZH2 (Hsa)
- mmp2.S (matrix metallopeptidase 2 S homeolog): marker via orthology, IEA based on MMP2 (Hsa)
- pir.L (pirin L homeolog): marker via orthology, IEA based on PIR (Hsa)
- alb.S (albumin S homeolog): marker via orthology, IEA based on ALB (Hsa)
- slc4a4.S (solute carrier family 4 member 4 S homeolog): marker via orthology, IEA based on SLC4A4 (Hsa)
- slc60a1.S (solute carrier family 60 member 1 S homeolog): marker via orthology, IEA based on SLC60A1 (Hsa)
- wnt9a.S (wingless-type MMTV integration site family member 9A S homeolog): marker via orthology, IEA based on WNT9A (Hsa)
- prex2.S (phosphatidylinositol-3,4,5-trisphosphate-dependent Rac exchange factor 2 S homeolog): implicated via orthology, IEA based on PREX2 (Hsa)
- muc4.L (mucin 4, cell surface associated L homeolog): marker via orthology, IEA based on MUC4 (Hsa)
- wdhd1.L (WD repeat and HMG-box DNA binding protein 1 L homeolog): implicated via orthology, IEA based on WDHD1 (Hsa)
- slc60a1.L (solute carrier family 60 member 1 L homeolog): marker via orthology, IEA based on SLC60A1 (Hsa)
- braf.L (B-Raf proto-oncogene, serine/threonine kinase L homeolog): implicated via orthology, IEA based on BRAF (Hsa)
- ezh2.L (enhancer of zeste 2 polycomb repressive complex 2 subunit L homeolog): implicated via orthology, IEA based on EZH2 (Hsa)
- hgf.S (hepatocyte growth factor S homeolog): marker via orthology, IEA based on HGF (Hsa)
- runx3.L (RUNX family transcription factor 3 L homeolog): marker via orthology, IEA based on RUNX3 (Hsa)
- fgf2.L (fibroblast growth factor 2 L homeolog): marker via orthology, IEA based on FGF2 (Hsa)
- ins.L (insulin L homeolog): marker via orthology, IEA based on INS (Hsa)
- alox5.S (arachidonate 5-lipoxygenase S homeolog): marker via orthology, IEA based on ALOX5 (Hsa)
- mmp9.S (matrix metallopeptidase 9 gene 1 S homeolog): marker via orthology, IEA based on MMP9 (Hsa)
- fgf2.S (fibroblast growth factor 2 S homeolog): marker via orthology, IEA based on FGF2 (Hsa)
- gnas.L (GNAS complex locus L homeolog): implicated via orthology, IEA based on GNAS (Hsa)
- gstp1.L (glutathione S-transferase pi 1 L homeolog): implicated via orthology, IEA based on GSTP1 (Hsa)
- atg101.L (autophagy related 101 L homeolog): marker via orthology, IEA based on ATG101 (Hsa)
- fscn1.L (fascin actin-bundling protein 1 L homeolog): marker via orthology, IEA based on FSCN1 (Hsa)
- mdm2.S (MDM2 proto-oncogene S homeolog): marker via orthology, IEA based on MDM2 (Hsa)
- nos2.S (nitric oxide synthase 2 S homeolog): marker via orthology, IEA based on NOS2 (Hsa)
- fscn1.S (fascin actin-bundling protein 1 S homeolog): marker via orthology, IEA based on FSCN1 (Hsa)
- ttr.S (transthyretin S homeolog): marker via orthology, IEA based on TTR (Hsa)
- cycs.L (cytochrome c, somatic L homeolog): implicated via orthology, IEA based on CYCS (Hsa)
- met.L (MET proto-oncogene, receptor tyrosine kinase L homeolog): marker via orthology, IEA based on MET (Hsa)
- mmp9.2.S (matrix metallopeptidase 9 gene 2 S homeolog): marker via orthology, IEA based on MMP9 (Hsa)
- slc4a4.L (solute carrier family 4 member 4 L homeolog): marker via orthology, IEA based on SLC4A4 (Hsa)
- panx2.S (pannexin 2 S homeolog): marker via orthology, IEA based on PANX2 (Hsa)
- ppia.S (peptidylprolyl isomerase A (cyclophilin A) S homeolog): implicated via orthology, IEA based on PPIA (Hsa)
- prss56.S (serine protease 56 S homeolog): marker via orthology, IEA based on PRSS56 (Hsa)
- braf.S (B-Raf proto-oncogene, serine/threonine kinase S homeolog): implicated via orthology, IEA based on BRAF (Hsa)
- ptgs2.L (prostaglandin-endoperoxide synthase 2 L homeolog): marker via orthology, IEA based on PTGS2 (Hsa)
- ins.S (insulin S homeolog): marker via orthology, IEA based on INS (Hsa)
- hdac6.L (histone deacetylase 6 L homeolog): marker via orthology, IEA based on HDAC6 (Hsa)
- panx2.L (pannexin 2 L homeolog): marker via orthology, IEA based on PANX2 (Hsa)
- notch1.L (notch 1 receptor L homeolog): marker via orthology, IEA based on NOTCH1 (Hsa)
- alox5.L (arachidonate 5-lipoxygenase L homeolog): marker via orthology, IEA based on ALOX5 (Hsa)
- il1r2.L (interleukin 1 receptor type 2 L homeolog): marker via orthology, IEA based on IL1R2 (Hsa)
- il4r.L (interleukin 4 receptor L homeolog): marker via orthology, IEA based on IL4R (Hsa)
- ncam1.S (neural cell adhesion molecule 1 S homeolog): marker via orthology, IEA based on NCAM1 (Hsa)
- mmp9.2.L (matrix metallopeptidase 9 gene 2 L homeolog): marker via orthology, IEA based on MMP9 (Hsa)
- ppia.L (peptidylprolyl isomerase A (cyclophilin A) L homeolog): implicated via orthology, IEA based on PPIA (Hsa)
- atg101.S (autophagy related 101 S homeolog): marker via orthology, IEA based on ATG101 (Hsa)
- tgfb1.L (transforming growth factor beta 1 L homeolog): marker via orthology, IEA based on TGFB1 (Hsa)
- socs3.L (suppressor of cytokine signaling 3 L homeolog): marker via orthology, IEA based on SOCS3 (Hsa)
- thbs1.L (thrombospondin 1 L homeolog): implicated via orthology, IEA based on THBS1 (Hsa) | marker via orthology, IEA based on THBS1 (Hsa)
- socs3l.L (suppressor of cytokine signaling 3-Like L homeolog): marker via orthology, IEA based on SOCS3 (Hsa)
- mki67.L (marker of proliferation Ki-67 L homeolog): marker via orthology, IEA based on MKI67 (Hsa)
- kit.S (KIT proto-oncogene receptor tyrosine kinase S homeolog): marker via orthology, IEA based on KIT (Hsa)
- osbp2.S (oxysterol binding protein 2 S homeolog): marker via orthology, IEA based on OSBP2 (Hsa)
- ppp3ca.L (protein phosphatase 3, catalytic subunit, alpha isozyme L homeolog): marker via orthology, IEA based on PPP3CA (Hsa)
- faslg.S (Fas ligand S homeolog): implicated via orthology, IEA based on FASLG (Hsa)
- mdm2.L (MDM2 proto-oncogene L homeolog): marker via orthology, IEA based on MDM2 (Hsa)
- rnf43.S (ring finger protein 43 S homeolog): implicated via orthology, IEA based on RNF43 (Hsa)
- muc5ac.L (mucin 5AC, oligomeric mucus/gel-forming L homeolog): marker via orthology, IEA based on MUC5AC (Hsa)
- slc7a5.L (solute carrier family 7 member 5 L homeolog): marker via orthology, IEA based on SLC7A5 (Hsa) | implicated via orthology, IEA based on SLC7A5 (Hsa)
- pawr.S (PRKC, apoptosis, WT1, regulator S homeolog): marker via orthology, IEA based on PAWR (Hsa)
- adrb2.L (adrenoceptor beta 2 L homeolog): marker via orthology, IEA based on ADRB2 (Hsa)
- ptgs2.S (prostaglandin-endoperoxide synthase 2S homeolog): marker via orthology, IEA based on PTGS2 (Hsa)
- thbs1.S (thrombospondin 1 S homeolog): implicated via orthology, IEA based on THBS1 (Hsa) | marker via orthology, IEA based on THBS1 (Hsa)
- muc4.S (mucin 4, cell surface associated S homeolog): marker via orthology, IEA based on MUC4 (Hsa)
- rassf8.S (Ras association (RalGDS/AF-6) domain family (N-terminal) member 8 S homeolog): marker via orthology, IEA based on RASSF8 (Hsa)
- pawr.L (PRKC, apoptosis, WT1, regulator L homeolog): marker via orthology, IEA based on PAWR (Hsa)
- ncam1.L (neural cell adhesion molecule 1 L homeolog): marker via orthology, IEA based on NCAM1 (Hsa)
- mthfr.L (methylenetetrahydrofolate reductase (NAD(P)H) L homeolog): implicated via orthology, IEA based on MTHFR (Hsa)
- anxa2.L (annexin A2 L homeolog): marker via orthology, IEA based on ANXA2 (Hsa)
- sox2.L (SRY-box 2 L homeolog): marker via orthology, IEA based on SOX2 (Hsa)
- apc.S (adenomatous polyposis coli S homeolog): implicated via orthology, IEA based on APC (Hsa)
- ttr.L (transthyretin L homeolog): marker via orthology, IEA based on TTR (Hsa)
- gstm1.S (glutathione S-transferase mu 1 S homeolog): implicated via orthology, IEA based on GSTM1 (Hsa)
- prex2.L (phosphatidylinositol-3,4,5-trisphosphate-dependent Rac exchange factor 2 L homeolog): implicated via orthology, IEA based on PREX2 (Hsa)
- apoa1.L (apolipoprotein A-I L homeolog): marker via orthology, IEA based on APOA1 (Hsa)
- apc.L (adenomatous polyposis coli L homeolog): implicated via orthology, IEA based on APC (Hsa)
- adrb2.S (adrenoceptor beta 2 S homeolog): marker via orthology, IEA based on ADRB2 (Hsa)
- runx3.S (RUNX family transcription factor 3 S homeolog): marker via orthology, IEA based on RUNX3 (Hsa)
- socs3l.S (suppressor of cytokine signaling 3-Like S homeolog): marker via orthology, IEA based on SOCS3 (Hsa)
- abcc2.L (ATP binding cassette subfamily C member 2 L homeolog): implicated via orthology, IEA based on ABCC2 (Hsa)
- il6.L (interleukin 6 L homeolog): marker via orthology, IEA based on IL6 (Hsa)
- slc7a5.S (solute carrier family 7 member 5 S homeolog): marker via orthology, IEA based on SLC7A5 (Hsa) | implicated via orthology, IEA based on SLC7A5 (Hsa)
- mgmt.S (O-6-methylguanine-DNA methyltransferase S homeolog): implicated via orthology, IEA based on MGMT (Hsa)
- rassf8.L (Ras association (RalGDS/AF-6) domain family (N-terminal) member 8 L homeolog): marker via orthology, IEA based on RASSF8 (Hsa)
- notch1.S (notch 1 receptor S homeolog): marker via orthology, IEA based on NOTCH1 (Hsa)

Further genes annotated to more specific terms (38):
- idh1.L (isocitrate dehydrogenase 1 (NADP+) L homeolog)
- smad10.S (SMAD family member 10 S homeolog)
- hsp90ab1.S (heat shock protein 90kDa alpha family class B member 1 S homeolog)
- rac1.L (Rac family small GTPase 1 L homeolog)
- smad10.L (SMAD family member 10 L homeolog)
- arid1a.L (AT-rich interaction domain 1A L homeolog)
- bap1.S (BRCA1 associated deubiquitinase 1 S homeolog)
- becn1.L (beclin 1, autophagy related L homeolog)
- fut2.S (fucosyltransferase 2 (H blood group) S homeolog)
- fas.S (Fas cell surface death receptor S homeolog)
- tep1.L (telomerase associated protein 1 L homeolog)
- fut2.L (fucosyltransferase 2 (H blood group) L homeolog)
- xpo1.S (exportin 1 S homeolog)
- pten.S (phosphatase and tensin homolog S homeolog)
- gata6.L (GATA binding protein 6 L homeolog)
- xpo1.L (exportin 1 L homeolog)
- runx1.L (RUNX family transcription factor 1 L homeolog)
- bap1.L (BRCA1 associated deubiquitinase 1 L homeolog)
- hsp90aa1.L (heat shock protein 90kDa alpha family class A member 1 L homeolog)
- idh2.L (isocitrate dehydrogenase 2 (NADP+), mitochondrial L homeolog)
- gata6.S (GATA binding protein 6 S homeolog)
- fut1.S (fucosyltransferase 1 (H blood group) S homeolog)
- kmt2c.S (lysine methyltransferase 2C S homeolog)
- fut1.L (fucosyltransferase 1 (H blood group) L homeolog)
- kmt2c.L (lysine methyltransferase 2C L homeolog)
- krasl.L (KRAS proto-oncogene, GTPase like L homeolog)
- smad4.S (SMAD family member 4 S homeolog)
- lrp1b.L (LDL receptor related protein 1B L homeolog)
- smad4.L (SMAD family member 4 L homeolog)
- idh1.S (isocitrate dehydrogenase 1 (NADP+) S homeolog)
- idh2.S (isocitrate dehydrogenase 2 (NADP+), mitochondrial S homeolog)
- arid1a.S (AT-rich interaction domain 1A S homeolog)
- krasl.S (KRAS proto-oncogene, GTPase like S homeolog)
- hsp90ab1.L (heat shock protein 90kDa alpha family class B member 1 L homeolog)
- runx1.S (RUNX family transcription factor 1 S homeolog)
- pten.L (phosphatase and tensin homolog L homeolog)
- pbrm1.L (polybromo 1 L homeolog)
- lrp1b.S (LDL receptor related protein 1B S homeolog)

Disease: cholangiocarcinoma
A bile duct adenocarcinoma that has material basis in bile duct epithelial cells.
Identifier: DOID:4947
Synonyms: adult primary cholangiocarcinoma; adult primary cholangiocellular carcinoma; cholangiocarcinomas; Cholangiocellular Carcinoma; cholangiocellular carcinomas; cholangiosarcoma
Parent terms: is a bile duct adenocarcinoma
Child terms with annotated genes: extrahepatic bile duct carcinoma (8); intrahepatic cholangiocarcinoma (43)
